# GO0045429 positive regulation of nitric oxide biosynthetic process

Organism: Mus musculus
Source: miEAA, miRWalk GO mature

microRNAs (27):
- mmu-let-7b-5p
- mmu-let-7e
- mmu-let-7e-5p
- mmu-miR-101a-3p
- mmu-miR-122-5p
- mmu-miR-124-3p
- mmu-miR-125b-5p
- mmu-miR-136-5p
- mmu-miR-142a-3p
- mmu-miR-146a-5p
- mmu-miR-149-5p
- mmu-miR-190a-5p
- mmu-miR-199a-3p
- mmu-miR-223-3p
- mmu-miR-26a-5p
- mmu-miR-297a-5p
- mmu-miR-298-5p
- mmu-miR-30a-5p
- mmu-miR-340-5p
- mmu-miR-34b-5p
- mmu-miR-351-5p
- mmu-miR-375-3p
- mmu-miR-425-5p
- mmu-mir-483
- mmu-miR-709
- mmu-miR-758-3p
- mmu-miR-7b-5p
